# Neuroectodermal Tumors, Primitive

Organism: Homo sapiens
Source: Harmonizome dataset HuGE Navigator Gene-Phenotype Associations
Set type: phenotype
Association: gene-phenotype associations by automated GWAS curation
Measurement: genetic association by text-mining

Genes (7):
GSTP1, H3-3A, IDH1, KRAS, OGG1, PON1, TP53
